Disease: polyglucosan body myopathy type 1
Species: Homo sapiens
Database: GenCC gene-disease validity submissions
Identifier: MONDO:0018348

Genes (1):
- RBCK1 (RANBP2-type and C3HC4-type zinc finger containing 1): supportive (autosomal recessive, Orphanet) PMID:23674175 PMID:23798481
